ZNF384 (zinc finger protein 384)
Homo sapiens, ChEA3 tissue library, heart

Content: genes co-expressed with the factor in samples of this tissue

Co-expressed genes (300):
TXNDC12 EYA3 PPHLN1 CHTF8 SRP19 ZNF789 FAM117B RBM10 PARPBP SLC35B1 ELK1 FARSB MPPE1 GTF2A2 VKORC1L1 STK10 TXNL4B CCDC87 POLR3G TPT1P9 CTC-281F24.3 ACTG1P12 TREML1 RP11-248E9.7 AL353662.1
PPIL6 RHCE CTD-2521M24.4 SLC10A3 STON2 LAT MAD2L1 WHAMMP3 TMSB4XP4 CWF19L1 SLC24A3 WDR24 JSRP1 GIN1 SEPTIN7P2 ARID3B KLF3 TSPAN33 RGP1 PIAS1 STMP1 MRPS16 G3BP2 IRGQ EXOC4
CERT1 SCYL2 RNF169 CAMTA2 DNM3 CFAP69 BMI1 MALSU1 NPC1 MAX GOLM1 FAM168B VMA12 DNAJB14 VPS26C DDI2 STIM1 KDM3B NUDCD3 H2AC6 ZNF383 TMEM209 ZNF252P FBXO38 DAAM2
RANGAP1 TNFAIP2 INKA2 EIF4E NUP133 ACYP2 PSAT1 TRIM13 GRK6 HADH SP2 LARP4B ABL2 ATG2B CHPF2 PFDN5 SLC35E1 OAZ2 GABARAPL2 RIOK3 TTC7B MTPN DNMT1 ZC3H6 EHD4
H2BC18 TMX3 PRKAR2B WBP2 RPL28 YWHAQ NAP1L1 BRPF3 ANK1 ZFHX2 RXRA GLI2 ZBTB39 EIF4EBP2 NCOR1 KRT18 GPR19 GPR50 SAP130 RP11-501C14.7 FOLR1 NKX3-1 DRC2 NRP2 LSM12P1
PCSK7 POM121C DCLRE1B CBLN2 CSNK2A2 RRM2 FSHR C1orf226 CIT GPR179 DPY19L2P5 PAQR5 ACTL8 RPS3AP43 CUX1 NEMP1 POM121 BNIP3P27 PSMC3IP SUN1 RP11-567G24.1 TMEM88 LYPD6 CSRP2 SENP1
PHGDH PRIM1 TP53I11 HERC2 DYNLL1 MARS1 SLC6A2 HASPIN ALG8 EPHB2 COPS7B RHOA ASIC1 BRAP H2AZ1 TET3 ENO1P2 TBP BMPER CYP2T1P AAAS SCAF4 JTBP1 NPAS4 CASP2
CHAMP1 CYP2F2P CTCF CTC-421K24.1 POLR2J3 KLF3P1 IKZF4 YWHAZ AFF2 ATF4 NUCLEOLIN PPP1R10 RPS6P25 SRSF2 SLBP NUCLEOLINP1 RP11-62J1.3 RP11-107F6.4 FBXL14 SMARCD1 NBR2 APEX1 DCAKD ARSDP1 BTF3L4
RP5-864K19.6 VN1R81P ELOF1 NOS1AP VAC14 HNRNPUL1 PGLYRP4 ALOX12 CDK4 HIC2 MAT2A RPS3AP34 AC008264.4 RFWD3 ISL1 OR7E7P SYT10 FERMT1 EPX RP11-175P13.3 LRRTM1 PSTK FAM78A PLAGL2 ATP6V0A2
SLC5A7 NUP214 SGPL1 INSM1 RP11-697E2.7 GLI3 DADB-127H9.10 DCDC2B RP11-8H2.1 NCOA5 PHC1P1 VANGL2 RPS12P27 COL2A1 RFC5 SKA1 SRRM2 YTHDF1 PABPC1P1 CDC45 DUSP12 RDH12 OTX1 SON CLN6
POLE AJUBA HROB THPO ESPL1 HAUS8 BCL9 DTYMK ZNF592 CEP72 EIF2B1 FOXM1 INHBE CDCA3 CACNG4 ARHGAP19-SLIT1 KMT2D SLC2A3 DHFRP1 CDC6 ZC4H2 LRRC4 PIANP ATAT1 GGT3P
PRKD1 STOX1 H2AC16 NCAPH CHST11 GINS1 CLK2 RP11-8P13.1 SP1 ARID1A LARP1 AC009014.3 PHF12 RAN SHMT2 RPL36AP15 CDC25A ZNF746 SLC7A1 DNAJC19P8 RNF4 CREB3L2 ACTN1 TBX4 ALX1
